# IRDABISANT

Organism: Homo sapiens
Source: Probes & Drugs

Targets (7):
- ADRA1A (adrenoceptor alpha 1A): biochemical pActivity 5.01
- CHRM2 (cholinergic receptor muscarinic 2): biochemical pActivity 5.43
- HRH3 (histamine receptor H3): antagonist; biochemical pActivity 8.83; cellular pActivity 8.7; drug target
- HTR3A (5-hydroxytryptamine receptor 3A): cellular pActivity 8.7
- KCNH2 (potassium voltage-gated channel subfamily H member 2): cellular pActivity 4.86
- SLC6A2 (solute carrier family 6 member 2): biochemical pActivity 4.88
- SLC6A3 (solute carrier family 6 member 3): biochemical pActivity 5.0
